Gene list: embryonic organ development (GO:0048568)
Species: Caenorhabditis elegans
Database: WormEnrichr library GO Biological Process 2018
Set type: genes annotated to a Gene Ontology biological process

Genes (9):
- egl-44 (TEA domain-containing protein;Transcription enhancer factor-like protein egl-44)
- F46B6.4 (Hflx-type G domain-containing protein)
- gpc-1 (Guanine nucleotide-binding protein subunit gamma)
- lin-59 (putative histone-lysine N-methyltransferase lin-59)
- mtcu-1 (TrmE-type G domain-containing protein)
- rsa-2 (Regulator of spindle assembly protein 2)
- skn-1 (BZIP domain-containing protein;Protein skinhead-1)
- sup-36 (SUPpressor)
- sys-1 (Beta-catenin homolog sys-1)
